Organism: Homo sapiens
Source: miEAA, miRWalk GO mature

microRNAs (47):
hsa-miR-1301-3p, hsa-let-7g-5p, hsa-miR-193a-3p, hsa-miR-744-5p, hsa-let-7g, hsa-miR-324-3p, hsa-miR-92a-3p, hsa-let-7e, hsa-miR-760, hsa-miR-125b-5p, hsa-miR-877-5p, hsa-miR-26b-5p, hsa-miR-34a-5p, hsa-let-7b-5p, hsa-let-7f-5p, hsa-miR-124-3p, hsa-miR-1227-3p, hsa-miR-16-5p, hsa-let-7c, hsa-miR-204-5p, hsa-miR-296-3p, hsa-let-7b, hsa-miR-222-3p, hsa-miR-484, hsa-miR-335-5p,
hsa-miR-370-3p, hsa-miR-128-3p, hsa-let-7d-5p, hsa-let-7c-5p, hsa-let-7a-5p, hsa-miR-30c-5p, hsa-miR-17-5p, hsa-miR-21-5p, hsa-miR-98-5p, hsa-miR-877-3p, hsa-miR-320a-3p, hsa-miR-34b-3p, hsa-miR-1-3p, hsa-miR-18a-3p, hsa-miR-185-5p, hsa-miR-671-5p, hsa-miR-223-3p, hsa-miR-331-3p, hsa-miR-34c-5p, hsa-miR-320b, hsa-miR-26a-5p, hsa-let-7e-5p

microRNA set: GO0003680 at dna binding
